SLC30A8 (Homo sapiens): relations recorded in curated interaction databases

SLC30A8 interacts with ANK1 (IntAct/BioGRID) [PMID 32296183]; AQP6 (IntAct/BioGRID) [PMID 32296183]; ARL8B (IntAct/BioGRID) [PMID 32296183]; ATP13A1 (IntAct/BioGRID) [PMID 32296183]; BCL2L13 (IntAct/BioGRID) [PMID 32296183]; BIK (IntAct) [PMID 32296183]; BSND (IntAct/BioGRID) [PMID 32296183]; CCL4 (IntAct/BioGRID) [PMID 32296183]; CD99L2 (IntAct/BioGRID) [PMID 32296183]; CGRRF1 (IntAct/BioGRID) [PMID 32296183]; CLDN6 (IntAct) [PMID 32296183]; CMTM7 (IntAct/BioGRID) [PMID 32296183]; CPLX4 (IntAct/BioGRID) [PMID 32296183]; CREB3L1 (IntAct/BioGRID) [PMID 25416956, 25910212, 32296183]; DERL1 (IntAct/BioGRID) [PMID 32296183]; EBP (IntAct) [PMID 32296183]; ELOVL4 (IntAct/BioGRID) [PMID 32296183]; ERGIC3 (IntAct) [PMID 32296183]; ERVFRD-1 (IntAct/BioGRID) [PMID 32296183]; FAM209A (IntAct/BioGRID) [PMID 32296183]; FAM210B (IntAct/BioGRID) [PMID 32296183]; FAXDC2 (IntAct/BioGRID) [PMID 32296183]; FCER1G (BioGRID) [PMID 32296183]; FNDC9 (IntAct) [PMID 32296183]; GPR37L1 (IntAct/BioGRID) [PMID 32296183].
SLC30A8 interacts with GPR42 (IntAct/BioGRID) [PMID 32296183]; GRM2 (IntAct/BioGRID) [PMID 32296183]; HMG20A (IntAct) [PMID 32296183]; HMOX2 (IntAct/BioGRID) [PMID 32296183]; HSD17B11 (IntAct/BioGRID) [PMID 32296183]; JSRP1 (IntAct/BioGRID) [PMID 32296183]; LEUTX (IntAct/BioGRID) [PMID 32296183]; LMNA (BioGRID) [PMID 24623722]; MUC1 (IntAct/BioGRID) [PMID 32296183]; NKG7 (IntAct/BioGRID) [PMID 32296183]; ORMDL1 (IntAct/BioGRID) [PMID 32296183]; OTULINL (IntAct/BioGRID) [PMID 32296183]; PCNA (IntAct/BioGRID) [PMID 32296183]; PGRMC2 (IntAct/BioGRID) [PMID 32296183]; PKMYT1 (IntAct/BioGRID) [PMID 32296183]; PLN (IntAct/BioGRID) [PMID 32296183]; PSCA (BioGRID) [PMID 32296183]; PTPN9 (IntAct/BioGRID) [PMID 32296183]; REEP4 (IntAct/BioGRID) [PMID 32296183]; REEP6 (IntAct/BioGRID) [PMID 32296183]; RELL2 (IntAct/BioGRID) [PMID 32296183]; RMDN3 (IntAct/BioGRID) [PMID 32296183]; RTN3 (IntAct/BioGRID) [PMID 32296183]; RUSF1 (IntAct/BioGRID) [PMID 32296183]; SAR1A (IntAct) [PMID 32296183].
SLC30A8 interacts with SCN3B (IntAct/BioGRID) [PMID 32296183]; SELENOK (IntAct/BioGRID) [PMID 32296183]; SFT2D1 (IntAct/BioGRID) [PMID 32296183]; SFT2D2 (IntAct/BioGRID) [PMID 32296183]; SLC18A1 (IntAct/BioGRID) [PMID 32296183]; SLC30A3 (IntAct/BioGRID) [PMID 32296183]; SLC39A2 (IntAct/BioGRID) [PMID 32296183]; SPAG4 (IntAct) [PMID 32296183]; SSMEM1 (IntAct) [PMID 32296183]; SYS1 (IntAct/BioGRID) [PMID 32296183]; SYT2 (IntAct/BioGRID) [PMID 32296183]; THAP4 (IntAct/BioGRID) [PMID 32296183]; THSD7B (IntAct/BioGRID) [PMID 32296183]; TMEM11 (IntAct/BioGRID) [PMID 32296183]; TMEM139 (IntAct/BioGRID) [PMID 32296183]; TMEM14B (IntAct/BioGRID) [PMID 32296183]; TMEM208 (IntAct/BioGRID) [PMID 32296183]; TMEM237 (IntAct/BioGRID) [PMID 32296183]; TMEM31 (BioGRID) [PMID 32296183]; TMEM50A (IntAct/BioGRID) [PMID 32296183]; TMEM52B (IntAct/BioGRID) [PMID 32296183]; TMEM80 (IntAct/BioGRID) [PMID 32296183]; TMEM9 (IntAct/BioGRID) [PMID 32296183]; TSPAN2 (IntAct/BioGRID) [PMID 32296183]; VAMP1 (IntAct/BioGRID) [PMID 32296183].
SLC30A8 interacts with VAMP2 (IntAct/BioGRID) [PMID 32296183]; YIPF4 (IntAct/BioGRID) [PMID 32296183]; YIPF6 (IntAct/BioGRID) [PMID 32296183]; ZFYVE27 (IntAct/BioGRID) [PMID 32296183].